GO term: positive regulation of interleukin-2-mediated signaling pathway
Species: Rattus norvegicus
Database: Gene Ontology annotations
Description: Any process that activates or increases the frequency, rate or extent of interleukin-2-mediated signaling pathway.
Identifier: GO:1902207
Synonyms: positive regulation of IL-2-mediated signaling pathway; positive regulation of interleukin-2-mediated signalling pathway; up regulation of IL-2-mediated signaling pathway; up regulation of interleukin-2-mediated signaling pathway; up regulation of interleukin-2-mediated signalling pathway; up-regulation of IL-2-mediated signaling pathway
Parent terms: is a positive regulation of cytokine-mediated signaling pathway; is a regulation of interleukin-2-mediated signaling pathway
Regulates: positively regulates interleukin-2-mediated signaling pathway
Aspect: biological process
Evidence codes: ISO sequence orthology

Genes annotated directly (1):
- Ezr (ezrin): acts upstream of positive effect, ISO
